# PMC7429843-41419 2020 2878 MOESM10 ESM.xlsx-Sheet1-down-regulated Genes

Organism: Homo sapiens
Source: Enrichr library Rummagene signatures
Set type: gene sets mined from supplementary tables of open-access papers
Resource: https://rummagene.com/

Labelled down (339):
H2AC4, EHBP1, ASPH, IGFBP7, RUMY3, ARHGAP11A, SPRY1, EIF2AK4, DOCK2, DST, SLC19A1, ERC1, KIT, RUMY4, SMYD3, FAM117B, EXOC4, CAMKMT, ST8SIA4, SNX29P2, CAMK1D, ELFN2, FBP1, FOXP1, FNDC3B,
ZNF804A, LIG3, ETV6, TBC1D19, FTO, GLS, LPP, FRY, VMAC, BCKDHB, LUM, BTBD9, PSRC1, SND1, CDK14, GALNT2, SYT15, MAP2K5, FJX1, UTRN, RUMY2, SCFD2, VPS13A, RUNX1, LAMB1,
RCSD1, ATRN, F13A1, PPA2, TRAPPC9, CCDC91, PRB3, ARB2A, RSRC1, INPP5A, LCORL, STAG1, CST7, SCAPER, GNAQ, SLC39A10, CNTRL, UBASH3B, APP, NOL6, OSBPL5, UFSP1, PHF14, IRAK1BP1, AGPAT4,
RPS6KA2, DIS3L2, SORCS2, NDUFAF3, STEAP3, CD96, DCAF4L1, HEATR1, MINAR1, FANK1, RBM44, PRKX, WDR43, LRP5, ATF6, RARB, TCF12, ADK, RAP1GDS1, GMDS, SUCLG2, SLC2A1, VTI1A, RIN1, SNX29,
NME7, ARID1B, USP43, SKIC8, ATXN10, RRS1, AIG1, PDK1, DYNC2H1, PALM2AKAP2, PPARGC1B, ZNF407, LDHA, TMEM117, IMMP2L, WDR4, NDRG1, NOG, RUMY1, CDK6, FAF1, TBC1D5, LMO2, DTD1, ZRANB3,
CILK1, R3HDM1, ZNF248, NUBPL, DYM, SH3KBP1, TASP1, FBXL20, RAB7B, MANBA, FHIT, ATG7, PDSS2, MCU, ISOC2, EXOSC5, FOXN3, BCAS3, TIAM1, ADRB2, MLLT10, MAN2A1, ALCAM, BAHCC1, DHODH,
RAD51B, FAM117A, NDUFAF2, USP34, DISC1, AGTPBP1, PEX10, USP24, KCNQ5, DDX10, GLCCI1, QTMAN, BACH2, LDLRAD3, MSRB3, CWC27, DCAF4L2, SCARB1, ACACA, MYO9A, PPM1H, GAR1, SYT15B, TPK1, BCAT1,
PRB4, EIF4G3, ZCCHC7, SLCO2A1, CHML, ERCC2, STX8, PRH2, NFE2L3, COMMD1, HEMK2, ITFG1, SNTB1, NBAS, CTRL, ZDHHC2, EDIL3, SLC20A2, MLLT3, CHCHD6, DOCK7, PRICKLE1, PHKB, PRR5, TTC27,
ALDH1B1, PWP1, MSI2, KANK1, NLN, MEST, ATG10, PRKACB, METAP1, SLC44A1, ST3GAL3, THADA, CTSW, TBL1XR1, XXYLT1, JAZF1, PKP4, BZW2, WDR70, COPG2, NARS2, NFIA, MEGF6, PRB1, DCAF4,
DIAPH2, SESN3, IGF1R, CNIH3, TET2, SLC39A11, MAD1L1, STK39, TRDMT1, SPTBN1, ERGIC1, TRERF1, KLF7, COQ3, TIAM2, UTP20, KDM4C, FAM120A, CEP170, UBE2E2, MYCBP2, NNT, F2RL3, PPP1R14B, MBP,
BBS9, SSH2, PLAC8, CDKAL1, SOCS2, DENND1A, HDAC4, E2F5, ANO10, FCHSD2, CMIP, ABCC4, PCCB, PRKCA, PRMT3, MTHFD2L, AHNAK, CA8, HIBADH, APBB1IP, COMMD10, COG5, RABGAP1L, EBNA1BP2, VPS13B,
CLDN2, GNB1L, KCNRG, NEK6, IPO4, GCAT, SFT2D3, SLC25A22, CCNA1, KIAA1328, GBE1, ATXN7L1, WWOX, RUVBL1, IKZF2, LRRFIP1, CEP128, ANKS1A, RPIA, H2AC8, STARD13, RPTOR, TAOK3, TBC1D4, EBPL,
FRMD3, DMAC2L, SBF2, FAT1, GRB10, SMAD2, TOP2B, WDPCP, PRH1, AUH, PPP3CA, CCDC167, MAP4, SMAD6, PAK1IP1, HK2, MMACHC, DACH1, FARS2, SPNS2, GPHN, NR2F2, SUPT3H, PRB2, DOP1B,
XPR1, LRBA, CDC20, SFXN3, MSRA, GCDH, RSU1, CDIN1, PRKY, ITPR2, ACBD6, TNIK, SORL1, PLCB1

Study: PMC7429843
